Organism: Homo sapiens
Source: Enrichr library lncHUB lncRNA Co-Expression
Set type: genes whose expression correlates most with the named gene across public RNA-seq samples
Resource: https://amp.pharm.mssm.edu/lnchub/

Genes (100):
FBXW12 TEKT2 TEX47 CFAP299 ODAD1 TAAR5 ASIC5 OR8H2 STOML3 SNTN SLC35G3 CFAP65 GOLGA6C HOATZ CCSER1 ZNF91 CFAP47 FAM47A NFILZ GOLGA6D CFAP57 CCDC33 FOXJ1 OR6S1 C6orf118
OR5W2 TAMM41 CAPSL AGBL2 OR13H1 TUBA4B SPAM1 ANKRD66 TEKT1 LRRC18 SLC35G4 LRRC46 CFAP45 AKAP14 OR2B3 CBLL2 GOLGA8G FSCB DNAI2 RSPH4A TAS2R39 OR4D11 CFAP77 RSPH1 CLXN
KIAA2012 GOLGA8F CFAP144 GAS2L2 ZIM3 CDHR4 SPMIP6 DNAAF1 OR9Q1 GALNTL5 DNAH9 SLC19A4P CATSPER4 OR1N2 SLC35G5 CIMIP1 TOGARAM2 TRIM75 CYLC2 OR4K2 CFAP161 LRRC74B ARMC3 DCDC2B FAM216B
PRSS37 DRC2 DEFB118 CFAP251 DNAH3 FHAD1 DNAI1 ROPN1L APOBEC4 FAM221B LDHAL6B WDR38 CATSPERD IQCM PROP1 DAOA CIBAR2 DNAAF6 CCDC17 TEX54 CD200R1L OR51V1 LRRC71 TMEM225 SGPL1

Gene set: LINC02832
